myoblast proliferation
Sus scrofa, Gene Ontology annotations

The multiplication or reproduction of myoblasts, resulting in the expansion of a myoblast cell population. A myoblast is a mononucleate cell type that, by fusion with other myoblasts, gives rise to the myotubes that eventually develop into skeletal muscle fibers.

Identifier: GO:0051450
Parent terms: is a cell population proliferation
Aspect: biological process
Evidence codes: IEA electronic annotation

Genes annotated directly (1):
- ATOH8 (atonal bHLH transcription factor 8): involved in, IEA
